Organism: Homo sapiens
Source: Enrichr library Rummagene signatures
Set type: gene sets mined from supplementary tables of open-access papers
Resource: https://rummagene.com/

Labelled up (994):
ABCE1 ABCF1 ABCG2 ABI2 ABL1 ABR ACBD3 ACBD6 ACIN1 ACOT8 ACTG1 ACTL7A ACTL9 ACTN4 ACTR1A ADAMTS4 ADD3 AFDN AFF1 AFF2 AFF4 AGBL2 AGBL3 AGBL5 AGFG1
AGPS AHNAK AHR AKAP12 AKAP4 ALDH3A2 ALMS1 ALOX15 ALPK2 AMBRA1 AMN1 AMOT ANGPT1 ANKHD1 ANKHD1-EIF4EBP3 ANKRD11 ANKRD17 ANKRD28 AP1G1 AP3M1 APAF1 APC AQP11 AR ARCN1
ARF4 ARF6 ARFIP1 ARHGAP21 ARHGAP29 ARHGAP32 ARHGAP35 ARHGAP5 ARHGDIA ARHGEF10L ARHGEF11 ARHGEF2 ARHGEF4 ARID1A ARID1B ARID2 ARID5B ARIH1 ARIH2 ARL13B ARL4A ARMCX3 ARMCX4 ARRB1 ARSB
ASB8 ASH1L ATE1 ATF7IP ATG16L2 ATP10B ATP5F1A ATP6AP1 ATXN2L AUH AUTS2 B4GAT1 BAG5 BARX2 BBX BCAS1 BCCIP BCL9 BCL9L BCLAF1 BCORL1 BCR BEX4 BHLHA15 BICD2
BICRAL BLTP3A BMP2K BMP4 BNIP3L BNIP5 BOD1L1 BPTF BRAF BRAP BRD1 BRD2 BRD3 BRD4 BRWD1 BSDC1 BTF3 BTG1 BZW1 C4BPA CABLES2 CABS1 CACNA1A CALCOCO1 CALR
CAMK2N1 CAPRIN1 CAVIN1 CCDC136 CCDC186 CCDC85C CCK CCND3 CCPG1 CCSER2 CCT8L1P CCT8L2 CD207 CD47 CDH1 CDH11 CDK12 CDK13 CDK2AP2 CDO1 CDRT4 CDV3 CDYL CEBPG CEP164
CEP350 CEP68 CEP85 CES3 CFAP418 CFAP77 CHAT CHCHD6 CHD1 CHD3 CHD6 CHD7 CHD8 CHD9 CILP2 CLEC16A CLIC3 CLINT1 CLK4 CLTC CNPY3 CNST COBLL1 COL14A1 COX11
COX7A1 COX7C CPA6 CPEB2 CPEB4 CRACD CREBBP CREBRF CRISP2 CRK CRYM CSDE1 CSE1L CSPG5 CSRNP1 CST11 CTBP2 CTDSPL2 CTNNB1 CTNND1 CUX1 CYB5A CYB5B DAAM2 DACT3
DAPK3 DBN1 DCAF1 DCAF5 DCAF6 DDI2 DDIT4 DDX3X DDX3Y DDX6 DEF6 DEF8 DENND2B DENND2D DHCR7 DHX16 DHX32 DICER1 DIDO1 DIPK1A DISC1 DKKL1 DLG5 DLGAP3 DMXL2
DNAJB2 DNMT1 DNTTIP2 DRC4 DSP DST DUSP16 DZIP1L EDC3 EDDM3A EDDM3B EEF1B2 EEF1D EEF2 EGFL6 EHBP1 EHF EIF1 EIF2S2 EIF3A EIF4G1 EIF4G3 EIF5B ELAVL1 ELF2
ELF5 ELMO1 ELOA EMC8 EMG1 EMX2 ENOPH1 ENTR1 EP300 EPG5 EPS15 ERBIN ESCO1 EVI5 EXOC5 EXOG EZH2 EZR FAM107A FAM120A FAM120C FAM161A FAM161B FAM177A1 FAM193A
FAM20B FAM32A FAM81B FARP1 FASN FBXO24 FBXW7 FEN1 FERMT1 FHIP1A FKBP4 FKBP5 FLII FLOT1 FLVCR2 FMN1 FMO4 FMOD FN1 FNDC3A FNDC3B FOSL1 FOXJ3 FOXM1 FOXO3
FRYL FSD1L FTL FYRD1 GAPDH GARIN2 GARIN4 GATA2 GATA3 GBF1 GCN1 GDI2 GHRHR GINM1 GIPC2 GLA GLIS3 GNAI2 GNAS GOLGA4 GOLGA5 GOLPH3L GON7 GOSR1 GPANK1
GPATCH2L GPR63 GPRIN3 GRHL2 GRIPAP1 GRK3 GSE1 GSPT1 GSTA1 GSTA2 GSTA3 GSTA5 GSTCD GZF1 H1-0 H1-10 H1-7 H2AC20 H2AJ H3-3A H3-5 HAPSTR1 HDAC1 HDGF HDLBP
HEATR6 HECTD1 HECTD4 HELZ HIF1A HIF1AN HIPK2 HIPK3 HIRA HMBOX1 HMBS HMG20B HMGB4 HMGCS1 HMOX2 HNRNPA1 HNRNPA1L2 HNRNPA1L3 HNRNPA2B1 HNRNPA3 HNRNPK HNRNPR HNRNPU HOOK2 HOXB6
HOXD3 HOXD8 HSP90AA1 HSP90AA4P HSPA4L HSPA5 HSPA8 HSPD1 HTR4 HYLS1 HYPK IDH2 IFT46 IGF1R IGFBP5 INCENP INPPL1 INTU IPO7 IQCE IQCH IQGAP2 IRF2BP2 IRF5 IRGQ
ITGA2B ITSN2 IWS1 JAK1 JCAD JMJD1C JMY KANK4 KANSL1L KAT6B KBTBD7 KCMF1 KCNQ2 KHSRP KIAA0513 KIAA1217 KIAA1328 KIAA1614 KIF3B KLF5 KLHDC2 KLHL24 KLHL28 KLHL32 KLHL6
KLRB1 KMT2C KMT2E KMT5B KRT8 LARP1 LARP1B LATS1 LATS2 LAX1 LBH LCP1 LDOC1 LIMA1 LIMCH1 LIMD1 LIPI LMLN LMO7 LMTK2 LNX1 LNX2 LONP1 LPIN1 LRATD1
LRATD2 LRBA LURAP1 LUZP1 LYSMD3 MAD2L1BP MAGI3 MAIP1 MAML2 MANEAL MAPK10 MAPK8IP3 MAPKAP1 MARF1 MARK1 MARK2 MAST4 MATCAP2 MBD2 MBD3 MBNL2 MBTPS1 MCM2 MDC1 MED13
MED19 MED30 MEGF9 METAP2 METTL25B MFF MFHAS1 MFN2 MGAT3 MIA3 MICAL3 MICOS13 MINK1 MIOS MISP3 MLEC MLLT10 MLLT11 MON1B MORF4L2 MOSPD1 MPHOSPH8 MPHOSPH9 MPP7 MRPL18
MRPL49 MRPS2 MRPS34 MRTFB MSH6 MSRB1 MT-CO1 MT-CO2 MT-CO3 MT-CYB MT-ND1 MTA2 MTFR1 MTHFD2L MTIF2 MTMR3 MTUS1 MYBBP1A MYH14 MYH9 MYNN MYO1B MYO6 MZT1 NACAD
NACC1 NAT9 NBR1 NCOA2 NCOA4 NCOA5 NCOA7 NCOR1 NCOR2 NDRG2 NDUFB10 NDUFS1 NEB NEK1 NEK4 NEURL1 NFATC1 NFE2L2 NFIA NFIB NFIC NFIX NFKBIE NHERF1 NHSL1
NHSL3 NIN NKTR NOL3 NOL7 NOL8 NOLC1 NPC2 NPEPPS NR1I2 NRDC NRDE2 NRIP1 NSD1 NSD2 NSD3 NUCKS1 NUCLEOLIN NUFIP2 NUMA1 NUP50 NUP62 OAZ1 ODAD4 ODC1
OGA OGFR OLFM2 OPTN OS9 OTUD7B OTULIN OXR1 P4HB PABPC1 PABPC3 PABPN1 PACSIN2 PAIP2 PAK3 PANK3 PAPLN PARG PATJ PBXIP1 PCDH1 PCF11 PCMTD1 PCNX1 PDCD4
PDE4A PDE4DIP PDLIM7 PDZD9 PGAP6 PHACTR4 PHF13 PHF3 PHIP PHLPP1 PIERCE1 PIK3AP1 PIK3CB PIK3R1 PIM1 PJA1 PJA2 PKM PLB1 PLCB3 PLCH1 PLCXD3 PLEC PLEKHA5 PLEKHB2
PLEKHG3 PLPPR3 PLSCR5 PNMA1 PNRC1 PNRC2 POLR1D POU3F3 PPM1D PPM1G PPP1R10 PPP1R12B PPP1R13B PPP1R3B PPP1R9A PPP2R1A PPP2R3A PPP2R5D PPP4R2 PPP4R3A PRKAG2 PRKD3 PRM2 PRM3 PRPF3
PRPF40A PRPF8 PRPS2 PRR14L PRR30 PRRC2B PRRC2C PRSS54 PSMA7 PSME3 PTBP3 PTK6 PTMA PTP4A1 PTPN21 PUF60 RAB7A RABEP1 RABGAP1L RAC1 RAD18 RAD54L RAD9A RAI1 RALBP1
RALGPS2 RANBP1 RANBP3 RB1CC1 RBBP6 RBBP7 RBM15B RBM33 RBM46 RBM47 RBM6 RCOR1 RDH16 RELN RERE RESF1 REST REXO5 RFC1 RGS12 RHOA RIBC1 RIF1 RNF121 RNF145
RNF19A RNF216 RNGTT RO60 ROCK1 RPAP2 RPL10A RPL13 RPL18 RPL27 RPL30 RPL32 RPL36A RPL36AL RPL38 RPL5 RPL6 RPL7 RPL8 RPLP0 RPLP0P6 RPRD2 RPS11 RPS17 RPS20
RPS26 RPS26P11 RPS3A RPS4X RPS5 RPS6KA3 RPSA RPSA2 RRAGD RREB1 RSPH3 RTL5 S100A11 S100PBP SACK1F SAFB2 SALL3 SAMD12 SAMD4A SAT1 SATB1 SBNO1 SC5D SCAF11 SCG2
SCMH1 SCN8A SCRT1 SCYL2 SEC16A SEC23IP SEC24A SEC31A SECISBP2L SERBP1 SERP1 SETBP1 SETD1A SETD1B SETD2 SETD3 SETD5 SF3A3 SF3B1 SF3B2 SFMBT2 SFPQ SH3BGRL SH3BP4 SHANK2
SHC1 SHCBP1L SHISA2 SHOC2 SHROOM2 SHROOM3 SIK3 SIM1 SIMC1 SIN3A SIPA1L3 SKI SLAIN2 SLC12A2 SLC16A1 SLC17A6 SLC25A28 SLC25A3 SLC35B2 SLC41A1 SLC45A4 SLC46A2 SLC5A10 SLC7A6OS SLK
SLTM SMAD5 SMARCA5 SMARCC2 SMARCE1 SMC1A SMC3 SMG1 SMG6 SMIM14 SNRNP35 SNTB1 SNX18 SNX21 SON SORD SOX9 SP1 SP3 SPACDR SPAG9 SPART SPCS3 SPEM3 SPEN
SPTAN1 SPTBN1 SPZ1 SRPK1 SRRM1 SRRM2 SRSF4 SS18 SSR2 SSRP1 ST6GALNAC2 STAT5B STAU1 STMN1 STRBP STX17 SUCO SUGP1 SYNE2 SYNRG SYVN1 TAB2 TAB3 TACC2 TADA2B
TAF7 TAOK1 TBC1D10B TBC1D14 TBC1D5 TBC1D8 TBX2 TBX3 TDRD9 TENT4B TENT5A TESK2 TET2 TEX10 TEX2 TEX50 THOC2 THRAP3 TJP1 TLCD1 TLE1 TLE3 TLE4 TLE5 TMEM175
TMEM184C TMEM260 TMF1 TMSB10 TMTC3 TNP2 TNPO1 TNRC18 TNRC6A TNRC6B TOB2 TOLLIP TOMM20 TPM1 TPM3 TPT1 TPT1P8 TRAFD1 TRAM1 TRIM17 TRIM27 TRIM36 TRIM37 TRIM50 TRIM72
TRIM8 TRIP11 TRIP12 TRPM7 TRRAP TSKS TSPAN6 TSSK2 TSSK4 TTC28 TTC3 TTC4 TTLL7 TTLL8 TUBA1B TUT7 TXNIP UBALD2 UBAP1 UBB UBE2D3 UBE2G1 UBE2R2 UBE3C UBN1
UBXN1 USF1 USF3 USP2 USP4 USP40 USP54 USP6NL USP9X VASH2 VCF1 VCP VEZF1 VIRMA VPS37C VPS52 VTI1B WAC WAPL WBP1L WDFY1 WDR12 WDR44 WDR83 WIPF2
WNK1 XBP1 YARS1 YPEL5 YTHDF3 YWHAB YWHAQ ZBTB11 ZBTB18 ZBTB20 ZBTB34 ZBTB38 ZBTB7A ZC3H11A ZC3H11B ZC3H12C ZC3H13 ZC3H18 ZCCHC2 ZCWPW1 ZDHHC15 ZFHX3 ZFHX4 ZFYVE1 ZFYVE16
ZHX1 ZKSCAN1 ZMYM2 ZNF148 ZNF205 ZNF217 ZNF32 ZNF383 ZNF488 ZNF503 ZNF513 ZNF618 ZNF629 ZNF740 ZNF853 ZPBP ZSCAN12 ZSWIM6 ZSWIM7

Gene set: PMC8335898-12864 2021 7904 MOESM3 ESM.xlsx-up Fts3 Vs Fs3-Unnamed 7
Study: PMC8335898
